Organism: Xenopus tropicalis
Source: Alliance of Genome Resources disease annotations
Evidence codes: IEA electronic annotation

Associated genes (1):
- plec (plectin): implicated via orthology, IEA based on PLEC (Hsa)

Disease: autosomal recessive limb-girdle muscular dystrophy type 2Q
An autosomal recessive limb-girdle muscular dystrophy that has material basis in homozygous mutation in the PLEC1 gene.
Identifier: DOID:0110285
Synonyms: autosomal recessive limb-girdle muscular dystrophy 17; autosomal recessive limb-girdle muscular dystrophy due to plectin deficiency; LGMD2Q; LGMDR17; limb-girdle muscular dystrophy, type 2Q
Parent terms: is a autosomal recessive limb-girdle muscular dystrophy
